Gfi1b (growth factor independent 1B)
Mus musculus, DoRothEA

Confidence scale: A (highest, curated) to E (lowest, predicted from motifs or co-expression)

Confidence C, negative mode of regulation (1):
- Mef2c (myocyte enhancer factor 2C)

Confidence C, positive mode of regulation (27):
Ahcyl2, Ambra1, Aplp2, Brd2, Cpne5, Fryl, Hk1, Hnrnpf, Kcnn3, Ksr1, Ltbp4, Macf1, Mgat1, Myh9, Nav2, Nedd4l, Plb1, Rere, Sgms1, Smyd3, Snd1, Ssh1, Stat6, Tmcc2, Trim2,
Usp10, Vps13d
